Organism: Homo sapiens
Source: DSigDB
Evidence: approved drug, PubChem bioassay activity

Targets (3):
- AKT1 (AKT serine/threonine kinase 1): IC50 9.6 uM
- NR1H4 (nuclear receptor subfamily 1 group H member 4)
- CDC25A (cell division cycle 25A): IC50 25.0 uM

Compound: Miltefosine
